# 15(S)-HETE

Organism: Homo sapiens
Source: Harmonizome dataset HMDB Metabolites of Enzymes
Set type: metabolite
Association: protein-metabolite associations by manual literature curation
Measurement: association by literature curation

An optically active form of 15-HETE having 15(S)-configuration.. (Chemical Entities of Biological Interest Ontology, CHEBI_15558)

Genes (7):
- GPX7 (glutathione peroxidase 7)
- GPX6 (glutathione peroxidase 6)
- GPX1 (glutathione peroxidase 1)
- GPX3 (glutathione peroxidase 3)
- GPX2 (glutathione peroxidase 2)
- GPX5 (glutathione peroxidase 5)
- GPX4 (glutathione peroxidase 4)

Link: http://www.hmdb.ca/metabolites/HMDB03876
